Transcription factor: FAM170A (family with sequence similarity 170 member A)
Species: Homo sapiens
Database: ChEA3 tissue library, circulatory
Content: genes co-expressed with the factor in samples of this tissue

Co-expressed genes (300):
RP11-290H9.2, RP11-460N20.3, C19orf81, PVRIG2P, RP11-263I1.1, RP11-302M6.4, RP11-599B13.6, CTD-2135J3.4, GOLGA8O, KRTAP5-1, RP11-351I24.3, AC004837.3, DUX4L9, TSPEAR, TH, RPL36P4, BNIP3P41, GPAA1P1, ALOX12, AZU1P1, AC018755.16, HBQ1, FOXA1, ABCG4, DUX4L50,
PLK5, TSPY5P, TRIM74, IGLV1-51, HSD17B1P1, KRTAP5-2, ACSF2, GGT8P, NYAP1, RP11-585F1.8, AC129492.1, GRID2IP, PCDHGC4, F8A2, MGAT5B, RP11-100G15.7, LMTK3, KIF28P, IMPDH1P10, IGSF23, MMP25, ATP6V0A4, TBC1D3, TMX2-CTNND1, AC132008.1,
CARD9, STX16-NPEPL1, HSD11B1L, FCHO1, GGT1, RP11-235E17.2, RP11-887P2.3, RP11-34P13.15, RP11-565P22.6, CMTM1, RP11-262H14.5, HOXB8, KLHDC9, RP11-540D14.8, FBXL9P, LCN6, COL4A6, AC255093.1, AC006987.6, FAM3D, PCSK4, CDK2AP2P2, TMCC2, APBA3, UPF3AP3,
PHOSPHO1, GNRHR2P1, SAXO4, SPACDR, DUSP8P5, TBC1D3D, CCDC183, ENGASE, PRRT3, TCF15, CHAD, ALG1L6P, SUMO2P17, INCA1, KRT19, PLPPR3, HSD17B1, PHC1P1, CLEC4GP1, ATP6V1G1P2, FAM53A, TRBJ2-7, CFAP119, HCFC1R1, MPZ,
TMEM240, NACAD, ADAMTS13, TRIM46, TNFRSF6B, SPATA25, TEKT4P2, DTX2P1, KRT8P42, RP11-34P13.16, AC112497.1, GOLGA6L10, CBARP, MIR1199, C17orf100, FAM171A2, AC145212.1, DNASE1L2, RP11-54F2.1, SLC33A2, RP11-330H6.5, AC090958.5, RHBDF2, LRRC20, IQSEC3P1,
GAMT, PANX2, TG, PIGZ, MEF2B, GSTT2, RP13-128O4.3, AC003682.17, CTXN1, CERS1, TRPV4, FAM90A1, SCNN1D, NLGN2, TMEM175, UPK3BP1, GGTLC5P, ACBD4, SLC25A42, REEP6, BNIP3P3, DNAAF19, PTRH1, RP11-178C3.8, ANKRD23,
TRBV30, RP11-298A10.1, RP4-816N1.8, PEX11G, BORCS6, RGS11, HYAL3, EVI5L, C20orf173, ZFHX2, SSR4P1, MYPOP, TBC1D3P5, PLCH2, SLC4A11, FAM167B, SLC9A5, SLC45A1, TEPSIN, C11orf91, TSNAXIP1, C17orf67, PLEKHM1, RP4-669P10.19, SLC43A2,
ZNF444, OXLD1, TACSTD2, GJD3, GDF1, LRRC75B, SNPH, VMAC, ZDHHC1, RP11-229P13.27, ZGLP1, VPS37D, AHSG, RP11-989E6.13, RP11-5A19.5, UNKL, VN1R38P, RP11-274B21.4, CCDC188, KIF12, EXD3, RP5-972B16.2, LMTK1, ACADVL, AC005077.14,
HCG4P3, GOLGA8K, HEXD, AC145212.2, GGN, RELL2, THAP8, OSBPL7, COL17A1, GRIN3B, PFN1P6, ODAD3, CEL, ABCA7, RP11-927P21.7, ZNRF2P1, SPDYE15, FBXW9, URAHP, CTC-281F24.5, MUC20P1, EEF1DP4, GNB3, HAGHL, PTBP1P,
TPBGL, SLC26A11, DAGLA, IDUA, HES7, GGA1, RP11-274B21.3, FAM131C, SGSH, TCAF2P1, SLC16A13, EPOR, COL27A1, FOXO6, ABCB4, SEMA4G, FCHSD1, TEKTIP1, MAP3K10, DENND6B, GRN, TMEM121, HOXB6, MED25, SAMD10,
JMJD7, RP11-667M19.5, ABHD8, ZNF771, MRPL57P3, PAOX, MINK1, PHETA1, TOR4A, TP53TG3E, NEK4P2, ZNF775, KRT8P14, CLMB, DNASE1L1, YBX1P1, SDCBP2, VPS9D1, CYSRT1, RP11-514P8.6, COL13A1, HPCAL1, ARHGAP40, FBF1, LOXL2,
ZBTB45, BCORL1, ANO7, POLM, RP5-966M1.6, CACNB1, RP11-186O14.7, CAMTA2, TNFSF12, SPHK2, FRS3, RNF208, GAA, NPDC1, MCOLN1, MOSPD3, TUBG2, NPIPB11, RP11-252A24.8, INO80B, SIGLEC16, TSC22D4, SYNGR1, POLL, RP4-669L17.8
